Transcription factor: WT1 (WT1 transcription factor)
Species: Homo sapiens
Database: ChEA3 tissue library, hematopoietic
Content: genes co-expressed with the factor in samples of this tissue

Co-expressed genes (300):
FTH1P25, RP1-134O19.3, NOX3, C2orf66, RP11-39E3.4, RP11-1198D22.1, UBR3, RPA4, AC093850.1, FAM169A, ARSFP1, RP11-420B22.2, AQP7P2, AQP7P5, RP11-407P15.2, AQP7P1, OLFM5P, XXBAC-BPG32J3.22, ENO1P1, MTND1P3, UBE2Q2P11, CTD-2060C23.1, RP11-493E3.1, MTND1P4, AC020550.7,
RPL5P13, MTND1P29, SEPTIN7P1, C1orf56, DHX57, PHB1P16, CTD-2020P22.1, OR12D3, LRRC31, CDK2AP2P3, GTSF1L, RP11-112L18.1, AL353997.11, RP11-341D18.6, IGLVIV-53, CIMIP7, RP11-566H16.1, OR4C3, CRISP1, OR2A14, IL24, PTGER4P2, PIH1D2, BX842568.1, KRT17P5,
TRPV4, UQCRBP3, OR4C46, CDK2AP2P1, RP11-439E19.6, AC140725.8, RP4-604G5.3, OR8J3, RPL5P19, HOXB5, PCDH8, MTND1P8, BMS1P10, NFIB, RPL23AP50, AC000081.2, RP11-589M2.1, C2orf69P3, NOX5, ATP5MKP1, KRT18P10, YME1L1, KRT18P8, MAGI1, C9,
GCSAML, TOR1AIP2, INPP4B, DNAH11, OR4C7P, PCDHGB4, TRIM75, IPMKP1, RP11-362I1.2, RPL23, USP9YP9, SPRED1, TMSB15A, RGPD5, RP11-234P3.4, DASS-161H22.6, PLEKHA3, RP11-382F24.1, AC027612.3, ABCC6P2, MEIS1, POLR1F, ATP6V1G2-DDX39B, ZNF7, RP11-554D14.1,
RP11-75L1.6, FAR2, CDK2AP2P2, CHI3L2, CALM2P3, LA16C-2F2.5, PCDHGA7, ATP9A, RBM11, RP11-197B12.1, CD109, HS3ST3A1, DNAAF3, PTP4A2P1, MAPK6P3, HTR1E, RP11-492D6.3, PSTPIP2, HHLA2, PTBP2, KB-1517D11.2, ZC3H12C, ARL2BPP10, ATP6V1G2, RAP2C,
SEPTIN7P9, RP11-405F3.2, AC010894.4, RP11-51C14.1, RP11-21C4.4, STK24P1, RP11-108F14.1, GPR158, FP325317.1, EEF1A1, OGFOD1P1, TLR5, CGB2, ZSCAN4, RPL7, TAF1A, OR1S2, PGAM1P6, PRDX1, PRKCH, WDR44, PTK2, RP11-739N20.3, GATA2, ENO1,
NANOGNB, CIR1P3, LRRC8B, RGPD6, SPATA2P1, RPL30, RPL12P24, PPBPP2, AC068042.1, PIGR, ARPC2, CSNK2A2, AIRE, MTND1P2, KRR1, AC006994.3, RP1-19N1.1, SCNN1D, TMPRSS11BNL, DMAC1P1, NR6A1, PDLIM1, MUC15, RHEBP2, S100A16,
PPP1CB, DOCK5, G6PC3, CYP7B1, GBP5, GRK1, EPHA1, AQP7, UBE2E3, LL0XNC01-116E7.4, RP11-178A10.3, SLC5A5, CTC-250P20.2, VMP1, GTSF1, DOK6, EXOC2, SRGAP2, SMIM29, INTS5, SKIL, PDPK2P, PNPLA3, PDZD2, WI2-2334D6.1,
SET, AZI2, PSMB4, ARHGAP5, OR1X5P, MCTP1, PHB1P10, CKB, RP11-508N22.6, EIF3E, SNX33, RAB33A, MDH1B, RP11-434D2.11, RP11-123C21.2, RGS22, LRRC75A, ACTL9, PEAR1, KRT18P23, UGT2B27P, IGSF1, AC002984.2, OR1S1, MIDEAS,
COQ10B, PPP6R3, AK4P1, C1orf226, FAM204A, APOM, OR51D1, JAK3, ANO6, PTGS2, RP3-521E19.3, WNT9A, RGS18, ERVFRD-1, E2F6, CWC22, MLLT3, ZNF736P9Y, CTC-421K24.1, HNRNPA1P29, CAVIN4, KRT18P2, MPRIP, AC012358.4, MFAP2,
RPS27P15, EAF1, PAFAH1B2, SHC1P2, LAPTM4B, ERLIN2, ADAM28, NXNL2, AC073052.1, RP11-535N6.2, GSDMC, SNAPC1, MMRN1, BAZ2A, ANKRD33, RNF2, CA14, XKR9, FASTKD5, CTD-3035D6.1, CGAS, RPS18, RXFP1, TRAPPC2, ATP2C2,
RP11-752P2.2, SYP, HIF1A, COMMD7, NTAN1P2, ZC3H10, UBA6, ZNF833P, COX6B1P1, HEATR5B, MSRA, NET1, IGHVII-74-1, OAF, AC079150.2, THA1P, STARD4, HS6ST1, RPL31P58, HOXB6, RP11-125O5.2, MLXIPL, RP11-119H12.4, TRAV12-3, PIK3CA
